# autosomal dominant osteosclerosis, Worth type

Organism: Homo sapiens
Source: GenCC gene-disease validity submissions

Genes (1):
- LRP5 (LDL receptor related protein 5): strong (autosomal dominant, Genomics England PanelApp); strong (autosomal dominant, Labcorp Genetics (formerly Invitae)) PMID:11741193 PMID:12015390; supportive (autosomal dominant, Orphanet) PMID:12579474

Identifier: MONDO:0007764
